# regulation of branching involved in mammary gland duct morphogenesis (GO:0060762)

Organism: Mus musculus
Source: miEAA, GO Annotations indirect mature

microRNAs (10):
mmu-miR-29b-2-5p, mmu-miR-146a-5p, mmu-miR-19b-3p, mmu-miR-495-3p, mmu-miR-181b-5p, mmu-miR-130b-3p, mmu-miR-301b-3p, mmu-miR-1192, mmu-miR-541-5p, mmu-miR-26a-5p
